GO term: D-glucose transmembrane transport
Species: Arabidopsis thaliana
Database: Gene Ontology annotations
Description: The process in which D-glucose is transported across a membrane.
Identifier: GO:1904659
Synonyms: glucose transmembrane transport
Parent terms: is a hexose transmembrane transport
Aspect: biological process
Evidence codes: IBA biological aspect of ancestor; IDA direct assay; IEA electronic annotation; IMP mutant phenotype

Genes annotated directly (6):
- AT1G34020 (Nucleotide-sugar transporter family protein): acts upstream of or within, IDA PMID:31722406
- AT3G57990 (uncharacterized protein): acts upstream of or within, IMP PMID:27339897
- AT4G09810 (Nucleotide-sugar transporter family protein): acts upstream of or within, IDA PMID:31722406
- AT5G17010 (Major facilitator superfamily protein): involved in, IBA; IEA
- AT5G59250 (Major facilitator superfamily protein): acts upstream of or within, IDA PMID:30482788 | involved in, IBA; IEA
- VGT1 (vacuolar glucose transporter 1): acts upstream of or within, IDA PMID:17284600 | involved in, IBA; IEA
